Influenza A virus (A/Korea/426/1968(H2N2)): curated Gene Ontology annotations
Source: UniProt-GOA
Evidence codes: ISS sequence or structural similarity

host cell cytoplasm (cellular component, GO:0030430)
- PA (Protein PA-X): located in, ISS

host cell nucleus (cellular component, GO:0042025)
- PA: located in, ISS
